Gene list: ARMC8
Species: Homo sapiens
Database: Harmonizome dataset Pathway Commons Protein-Protein Interactions
Description: armadillo repeat containing 8.  (NCBI Entrez Gene Database, 25852)
Link: http://www.ncbi.nlm.nih.gov/gene/25852
Set type: interacting protein
Association: protein-protein associations from low-throughput or high-throughput protein-protein interaction data
Measurement: association by data aggregation

Genes (117):
- AGGF1 (angiogenic factor with G-patch and FHA domains 1)
- AHNAK (AHNAK nucleoprotein)
- ANO5 (anoctamin 5)
- ANXA1 (annexin A1)
- AP1B1 (adaptor related protein complex 1 subunit beta 1)
- AP2A1 (adaptor related protein complex 2 subunit alpha 1)
- AP2A2 (adaptor related protein complex 2 subunit alpha 2)
- AP2B1 (adaptor related protein complex 2 subunit beta 1)
- AP2M1 (adaptor related protein complex 2 subunit mu 1)
- AP2S1 (adaptor related protein complex 2 subunit sigma 1)
- APOB (apolipoprotein B)
- ATE1 (arginyltransferase 1)
- ATP2A2 (ATPase sarcoplasmic/endoplasmic reticulum Ca2+ transporting 2)
- ATP2B4 (ATPase plasma membrane Ca2+ transporting 4)
- ATP5F1A (ATP synthase F1 subunit alpha)
- BAIAP2 (BAR/IMD domain containing adaptor protein 2)
- CANX (calnexin)
- CDH1 (cadherin 1)
- CHM (CHM Rab escort protein)
- COL17A1 (collagen type XVII alpha 1 chain)
- COPS6 (COP9 signalosome subunit 6)
- COPS8 (COP9 signalosome subunit 8)
- CS (citrate synthase)
- CSTA (cystatin A)
- CTNNA1 (catenin alpha 1)
- CTNNA2 (catenin alpha 2)
- CTNNB1 (catenin beta 1)
- CTNND1 (catenin delta 1)
- CUL3 (cullin 3)
- DBR1 (debranching RNA lariats 1)
- DDX19B (DEAD-box helicase 19B)
- EGFR (epidermal growth factor receptor)
- ERBB2 (erb-b2 receptor tyrosine kinase 2)
- FAF1 (Fas associated factor 1)
- GID8 (GID complex subunit 8 homolog)
- GSTT1 (glutathione S-transferase theta 1)
- H1-10 (H1.10 linker histone)
- H2AC1 (H2A clustered histone 1)
- HGS (hepatocyte growth factor-regulated tyrosine kinase substrate)
- HLA-A (major histocompatibility complex, class I, A)
- HNF4A (hepatocyte nuclear factor 4 alpha)
- HNRNPH1 (heterogeneous nuclear ribonucleoprotein H1)
- HSP90B1 (heat shock protein 90 beta family member 1)
- HSPA2 (heat shock protein family A (Hsp70) member 2)
- HSPA5 (heat shock protein family A (Hsp70) member 5)
- HSPA8 (heat shock protein family A (Hsp70) member 8)
- HSPA9 (heat shock protein family A (Hsp70) member 9)
- HSPB1 (heat shock protein family B (small) member 1)
- ITGB4 (integrin subunit beta 4)
- MAEA (macrophage erythroblast attacher, E3 ubiquitin ligase)
- MAGED4 (MAGE family member D4)
- MAP1B (microtubule associated protein 1B)
- MET (MET proto-oncogene, receptor tyrosine kinase)
- MIOS (meiosis regulator for oocyte development)
- MKLN1 (muskelin 1)
- MPST (mercaptopyruvate sulfurtransferase)
- MYCBP2 (MYC binding protein 2)
- NELL1 (neural EGFL like 1)
- NOTCH1 (notch receptor 1)
- NUP188 (nucleoporin 188)
- NUP214 (nucleoporin 214)
- NUP42 (nucleoporin 42)
- NUP62 (nucleoporin 62)
- NUP88 (nucleoporin 88)
- NUP93 (nucleoporin 93)
- NUP98 (nucleoporin 98 and 96 precursor)
- PABIR2 (PABIR family member 2)
- PHLDA1 (pleckstrin homology like domain family A member 1)
- POLA1 (DNA polymerase alpha 1, catalytic subunit)
- POLA2 (DNA polymerase alpha 2, accessory subunit)
- POLR3A (RNA polymerase III subunit A)
- POLR3B (RNA polymerase III subunit B)
- POLR3E (RNA polymerase III subunit E)
- POLR3H (RNA polymerase III subunit H)
- PRIM1 (DNA primase subunit 1)
- PRIM2 (DNA primase subunit 2)
- PRKD2 (protein kinase D2)
- PRKD3 (protein kinase D3)
- PTPRD (protein tyrosine phosphatase receptor type D)
- PTPRF (protein tyrosine phosphatase receptor type F)
- RAE1 (ribonucleic acid export 1)
- RANBP9 (RAN binding protein 9)
- RBM25 (RNA binding motif protein 25)
- RBM8A (RNA binding motif protein 8A)
- RMND5A (required for meiotic nuclear division 5 homolog A)
- RNPS1 (RNA binding protein with serine rich domain 1)
- RPL17 (ribosomal protein L17)
- RPS15 (ribosomal protein S15)
- RPS26P11 (ribosomal protein S26 pseudogene 11)
- SART1 (spliceosome associated factor 1, recruiter of U4/U6.U5 tri-snRNP)
- SEH1L (SEH1 like nucleoporin)
- SERAC1 (serine active site containing 1)
- SERPINB4 (serpin family B member 4)
- SF3A1 (splicing factor 3a subunit 1)
- SF3A2 (splicing factor 3a subunit 2)
- SF3A3 (splicing factor 3a subunit 3)
- SFN (stratifin)
- SFPQ (splicing factor proline and glutamine rich)
- SGPL1 (sphingosine-1-phosphate lyase 1)
- SLC3A2 (solute carrier family 3 member 2)
- SLC7A5 (solute carrier family 7 member 5)
- SMU1 (SMU1 DNA replication regulator and spliceosomal factor)
- SOX2 (SRY-box transcription factor 2)
- SPRR1A (small proline rich protein 1A)
- SUSD1 (sushi domain containing 1)
- TJP1 (tight junction protein 1)
- TJP2 (tight junction protein 2)
- TNNT1 (troponin T1, slow skeletal type)
- UBC (ubiquitin C)
- UFD1 (ubiquitin recognition factor in ER associated degradation 1)
- VPS13A (vacuolar protein sorting 13 homolog A)
- WDR24 (WD repeat domain 24)
- WDR26 (WD repeat domain 26)
- WDR59 (WD repeat domain 59)
- WDR75 (WD repeat domain 75)
- XRN2 (5'-3' exoribonuclease 2)
- YTHDF1 (YTH N6-methyladenosine RNA binding protein F1)
